Disease: Familial Mediterranean Fever
Species: Homo sapiens
Database: DisGeNET, all sources
UMLS: C0031069
Class: Disease or Syndrome

Score 0.3 or more (1):
- MEFV (MEFV innate immunity regulator, pyrin)

Score 0.1 to 0.3 (8):
NLRP3 CASP1 CRP IL1A IL1B SAA1 TNF SEC23B

Score below 0.1, mostly text-mined (124):
- TNFRSF1A (TNF receptor superfamily member 1A)
- IL6 (interleukin 6)
- ABCB1 (ATP binding cassette subfamily B member 1)
- IL1RN (interleukin 1 receptor antagonist)
- TLR2 (toll like receptor 2)
- S100A12 (S100 calcium binding protein A12)
- SAA2 (serum amyloid A2)
- IL4 (interleukin 4)
- IL18 (interleukin 18)
- SERPINE1 (serpin family E member 1)
- TLR4 (toll like receptor 4)
- C5 (complement C5)
- C5AR1 (complement C5a receptor 1)
- CTLA4 (cytotoxic T-lymphocyte associated protein 4)
- ACE (angiotensin I converting enzyme)
- ELF4 (E74 like ETS transcription factor 4)
- FCGR1A (Fc gamma receptor Ia)
- HBA1 (hemoglobin subunit alpha 1)
- HBA2 (hemoglobin subunit alpha 2)
- CXCL8 (C-X-C motif chemokine ligand 8)
- KIR2DS1 (killer cell immunoglobulin like receptor, two Ig domains and short cytoplasmic tail 1)
- KIR3DL2 (killer cell immunoglobulin like receptor, three Ig domains and long cytoplasmic tail 2)
- LEP (leptin)
- LYZ (lysozyme)
- MVK (mevalonate kinase)
- GNE (glucosamine (UDP-N-acetyl)-2-epimerase/N-acetylmannosamine kinase)
- TRIM21 (tripartite motif containing 21)
- VDR (vitamin D receptor)
- VEGFA (vascular endothelial growth factor A)
- PSTPIP1 (proline-serine-threonine phosphatase interacting protein 1)
- TBC1D9 (TBC1 domain family member 9)
- PYCARD (PYD and CARD domain containing)
- ADA2 (adenosine deaminase 2)
- KIDINS220 (kinase D interacting substrate 220)
- NOD2 (nucleotide binding oligomerization domain containing 2)
- MICA (MHC class I polypeptide-related sequence A)
- ABO (ABO, alpha 1-3-N-acetylgalactosaminyltransferase and alpha 1-3-galactosyltransferase)
- AFP (alpha fetoprotein)
- AHSG (alpha 2-HS glycoprotein)
- APCS (amyloid P component, serum)
- XIAP (X-linked inhibitor of apoptosis)
- FASLG (Fas ligand)
- ABCC6 (ATP binding cassette subfamily C member 6)
- STS (steroid sulfatase)
- SERPING1 (serpin family G member 1)
- CAMP (cathelicidin antimicrobial peptide)
- CASP3 (caspase 3)
- CASP8 (caspase 8)
- CD1A (CD1a molecule)
- CD1C (CD1c molecule)
- CD14 (CD14 molecule)
- CHIT1 (chitinase 1)
- CISH (cytokine inducible SH2 containing protein)
- COL9A1 (collagen type IX alpha 1 chain)
- COL9A2 (collagen type IX alpha 2 chain)
- COL9A3 (collagen type IX alpha 3 chain)
- COMP (cartilage oligomeric matrix protein)
- CPB2 (carboxypeptidase B2)
- CRK (CRK proto-oncogene, adaptor protein)
- MAPK14 (mitogen-activated protein kinase 14)
- CYP3A4 (cytochrome P450 family 3 subfamily A member 4)
- ESR1 (estrogen receptor 1)
- F5 (coagulation factor V)
- FOS (Fos proto-oncogene, AP-1 transcription factor subunit)
- GEM (GTP binding protein overexpressed in skeletal muscle)
- GJB2 (gap junction protein beta 2)
- GLA (galactosidase alpha)
- GLO1 (glyoxalase I)
- GPX1 (glutathione peroxidase 1)
- HLA-C (major histocompatibility complex, class I, C)
- HLA-G (major histocompatibility complex, class I, G)
- IFNA2 (interferon alpha 2)
- IL6R (interleukin 6 receptor)
- CXCR2 (C-X-C motif chemokine receptor 2)
- IL10 (interleukin 10)
- JAK2 (Janus kinase 2)
- KIR3DL1 (killer cell immunoglobulin like receptor, three Ig domains and long cytoplasmic tail 1)
- LGALS3 (galectin 3)
- LMX1B (LIM homeobox transcription factor 1 beta)
- MIF (macrophage migration inhibitory factor)
- OCA2 (OCA2 melanosomal transmembrane protein)
- TNFRSF11B (TNF receptor superfamily member 11b)
- PIK3CG (phosphatidylinositol-4,5-bisphosphate 3-kinase catalytic subunit gamma)
- PLG (plasminogen)
- PON1 (paraoxonase 1)
- PRKCA (protein kinase C alpha)
- PRKCB (protein kinase C beta)
- PKN1 (protein kinase N1)
- MAPK1 (mitogen-activated protein kinase 1)
- MAPK7 (mitogen-activated protein kinase 7)
- PRNP (prion protein (Kanno blood group))
- RAC1 (Rac family small GTPase 1)
- S100A1 (S100 calcium binding protein A1)
- S100B (S100 calcium binding protein B)
- SCN8A (sodium voltage-gated channel alpha subunit 8)
- THBD (thrombomodulin)
- TNFAIP3 (TNF alpha induced protein 3)
- TNFRSF1B (TNF receptor superfamily member 1B)
- AIMP2 (aminoacyl tRNA synthetase complex interacting multifunctional protein 2)
- ADIPOQ (adiponectin, C1Q and collagen domain containing)
- GRAP2 (GRB2 related adaptor protein 2)
- LPIN2 (lipin 2)
- TRIM38 (tripartite motif containing 38)
- SIVA1 (SIVA1 apoptosis inducing factor)
- AHSA1 (activator of HSP90 ATPase activity 1)
- RNF19A (ring finger protein 19A, RBR E3 ubiquitin protein ligase)
- POLDIP2 (DNA polymerase delta interacting protein 2)
- ERAL1 (Era like 12S mitochondrial rRNA chaperone 1)
- C5AR2 (complement C5a receptor 2)
- TRBJ2-7 (T cell receptor beta joining 2-7)
- FOXP3 (forkhead box P3)
- DDIT4 (DNA damage inducible transcript 4)
- PACC1 (proton activated chloride channel 1)
- RNPC3 (RNA binding region (RNP1, RRM) containing 3)
- AICDA (activation induced cytidine deaminase)
- IGAN1 (IgA nephropathy)
- CARD14 (caspase recruitment domain family member 14)
- GSDMD (gasdermin D)
- TRIM5 (tripartite motif containing 5)
- NLRP12 (NLR family pyrin domain containing 12)
- PRRT2 (proline rich transmembrane protein 2)
- STING1 (stimulator of interferon response cGAMP interactor 1)
- MIR204 (microRNA 204)
- KIR2DS2 (killer cell immunoglobulin like receptor, two Ig domains and short cytoplasmic tail 2)
